GO term: damaged DNA binding
Species: Drosophila melanogaster
Database: Gene Ontology annotations
Description: Binding to damaged DNA.
Identifier: GO:0003684
Parent terms: is a DNA binding
Child terms with annotated genes: oxidized DNA binding (1); DNA-(abasic site) binding (1); single-strand break-containing DNA binding (1)
Aspect: molecular function
Evidence codes: IBA biological aspect of ancestor; IDA direct assay; IEA electronic annotation; ISS sequence or structural similarity; NAS non-traceable author statement

Genes annotated directly (7):
- Aptx (aprataxin): enables, ISS
- Xpc (Xeroderma pigmentosum, complementation group C): enables, IEA; ISS
- SMC5 (Structural maintenance of chromosomes 5): enables, ISS
- RpS3 (Ribosomal protein S3): enables, IDA PMID:14706345
- Ercc1 (Ercc1): enables, IEA; IBA
- Xpac (Xeroderma pigmentosum group A-like): enables, IEA; IBA
- SMC6 (Structural maintenance of chromosomes 6): enables, ISS; IBA

Genes annotated directly: enables, IBA (6):
- mei-9 (meiotic 9)
- nbs (nbs)
- RPA1 (Replication protein A1)
- RPA3 (Replication protein A3)
- Snm1 (Snm1)
- Xpd (Xeroderma pigmentosum D)

Genes annotated directly: enables, IEA (9):
- Ogg1 (8-oxoguanine DNA glycosylase)
- Ku80 (Ku80)
- Irbp (Inverted repeat-binding protein)
- Rad23 (Rad23)
- XRCC1 (XRCC1)
- PolI (DNA polymerase iota)
- PolH (DNA polymerase eta)
- Rev1 (DNA polymerase Rev1)
- CG10694 (uncharacterized protein)

Complexes and other annotated entities (2):
- PCNA homotrimer: enables, NAS PMID:10747065
- DNA polymerase zeta complex: enables, NAS PMID:31933406

Further genes annotated to more specific terms (1):
- CG11986 (uncharacterized protein)
